# Wdr44

Organism: Mus musculus
Source: miEAA, miRTarBase mature

microRNAs (7):
mmu-miR-30a-5p mmu-miR-30e-5p mmu-miR-301b-3p mmu-miR-384-5p mmu-miR-30c-5p mmu-miR-30b-5p mmu-miR-30d-5p
